Polistes dominula: curated Gene Ontology annotations
Source: UniProt-GOA
Evidence codes: EXP inferred from experiment; IDA direct assay; ISS sequence or structural similarity; TAS traceable author statement

extracellular region (cellular component, GO:0005576)
- A0ABM1IHN5 (Hyaluronidase Pol d 2): located in, TAS PMID:39591253
- P0C1M7 (Dominulin-B): located in, EXP PMID:16446098
- P0C1M6 (Dominulin-A): located in, EXP PMID:16446098
- Q6Q252 (Phospholipase A1 1): located in, EXP PMID:16196201

venom-mediated disruption of extracellular matrix in another organism (biological process, GO:0044523)
- A0ABM1IHN5: involved in, ISS

IgE binding (molecular function, GO:0019863)
- A0ABM1IHN5: enables, IDA PMID:39591253

hyalurononglucosaminidase activity (molecular function, GO:0004415)
- A0ABM1IHN5: enables, ISS
